Pathway: S-Adenosylhomocysteine (SAH) Hydrolase Deficiency
Species: Homo sapiens
Database: PathWhiz, Enrichment Map gene sets
Identifier: PW000102

Genes (16):
BHMT, DNMT1, SRM, MTAP, MAT2A, CHDH, MSRB2, MTHFR, SHMT1, IL4I1, MARS1, MAT2B, MSRB3, CTH, AMD1, CBS
